Yunis-Varon syndrome
Caenorhabditis elegans, Alliance of Genome Resources disease annotations

A syndrome characterized by skeletal defects, including cleidocranial dysplasia and digital anomalies, and severe neurologic involvement with neuronal loss. Enlarged cytoplasmic vacuoles are found in neurons, muscle, and cartilage. It is usually lethal in infancy and has material basis in homozygous or compound heterozygous mutation in the FIG4 gene on chromosome 6q21.

Identifier: DOID:0060589
Synonyms: cleidocranial dysplasia-micrognathia-absent thumbs syndrome; cleidocranial dysplasia with micrognathia, absent thumbs, and distal aphalangia; YVS
Parent terms: is a autosomal recessive disease; is a cleidocranial dysplasia; is a ectodermal dysplasia; is a syndrome; is a Micrognathism; is a Congenital Limb Deformities
Evidence codes: IEA electronic annotation

Associated genes (1):
- figo-1 (SAC domain-containing protein): implicated via orthology, IEA based on FIG4 (Hsa), FIG4 (Sce), Fig4 (Mmu)
